Gene set: PMC2214701__F3
Species: Homo sapiens
Database: Harmonizome dataset PFOCR Pathway Figure Associations 2023
Description: Building bone to reverse osteoporosis and repair fractures (Pathway Figure Optical Character Recognition, )
Study: PMC2214701
Link: https://pfocr.wikipathways.org/figures/PMC2214701__F3.html
Set type: pathway

Genes (7):
APC, DKK1, GSK3B, LRP5, LRP6, SFRP1, TCF7
